Set: otosclerosis
Species: Homo sapiens
Database: Harmonizome dataset GWASdb SNP-Phenotype Associations
Description: Formation of spongy bone in the labyrinth capsule which can progress toward the STAPES (stapedial fixation) or anteriorly toward the COCHLEA leading to conductive, sensorineural, or mixed HEARING LOSS. Several genes are associated with familial otosclerosis with varied clinical signs. (Experimental Factor Ontology, EFO_0004213)
Link: http://jjwanglab.org/gwasdb/gwasdb2/gwasdb2/go_trait/HP:0000362
Set type: phenotype
Association: gene-phenotype associations by manual GWAS curation
Measurement: genetic association by data aggregation from genome-wide association and other genetic association studies

Genes (49):
HLA-DRA, NOTCH4, HLA-DPA1, STAT4, TNPO3, PSORS1C1, AGER, TNXB, CD247, TNIP1, HLA-DPB1, RELN, SOX5, HSPA1L, WHR1, HLA-DQB2, ZNF383, MSH5, GRB10, TSBP1, PRRC2A, OPCML, ZNF527, CDH18, DYSF,
SMAD3, CNDP2, DGKQ, RBMS3, ASAP1, ZNF423, SLIT3, GALNT17, CACNA2D1, SFSWAP, ARMC9, TSPAN16, IRAK2, NOL10, CHODL, NPAS3, ZNF585A, C1QB, CDYL2, SUSD3, CADPS2, FBXO32, HPGDS, IL12RB2
